Hawkinsinuria
Rattus norvegicus, PathWhiz, Enrichment Map gene sets

Identifier: PW000181
Note: members projected from human orthologs

Genes (13):
Aoc1, Comt, Maoa, Mif, Aldh3a1, Haao, Dct, Hgd, Tyr, Ddc, Dbh, Fah, Got1
